# nuclear-transcribed mRNA catabolic process, 3'-5' exonucleolytic nonsense-mediated decay

Organism: Candida albicans SC5314
Source: Gene Ontology annotations
Aspect: biological process
Evidence codes: IBA biological aspect of ancestor

The chemical reactions and pathways resulting in the breakdown of the nuclear-transcribed mRNA transcript body of an mRNA in which an amino-acid codon has changed to a nonsense codon; occurs when the 3' end is not protected by a 3'-poly(A) tail; degradation proceeds in the 3' to 5' direction.

Genes annotated directly (1):
- SKI2 (SKI complex RNA helicase subunit): involved in, IBA

Identifier: GO:0070478
Synonyms: 3'-5' NMD; 3'-5' nonsense-mediated decay; 3'-5' nonsense-mediated mRNA decay; nuclear-transcribed mRNA breakdown, 3'-5' exonucleolytic nonsense-mediated decay; nuclear-transcribed mRNA catabolism, 3'-5' exonucleolytic nonsense-mediated decay; nuclear-transcribed mRNA degradation, 3'-5' exonucleolytic nonsense-mediated decay
Parent terms: is a nuclear-transcribed mRNA catabolic process, nonsense-mediated decay
